# regulation of lipid storage

Organism: Bos taurus
Source: Gene Ontology annotations
Aspect: biological process
Evidence codes: IBA biological aspect of ancestor; IEA electronic annotation; ISS sequence or structural similarity

Any process that modulates the rate, frequency or extent of lipid storage. Lipid storage is the accumulation and maintenance in cells or tissues of lipids, compounds soluble in organic solvents but insoluble or sparingly soluble in aqueous solvents. Lipid reserves can be accumulated during early developmental stages for mobilization and utilization at later stages of development.

Genes annotated directly (5):
- NR1H3 (nuclear receptor subfamily 1 group H member 3): involved in, IBA
- FTO (FTO alpha-ketoglutarate dependent dioxygenase): involved in, IEA
- NR1H2 (nuclear receptor subfamily 1 group H member 2): involved in, IBA
- SIRT1 (sirtuin 1): involved in, IEA
- ALKBH7 (alkB homolog 7): involved in, IEA; ISS

Further genes annotated to more specific terms (11):
- IKBKE (inhibitor of nuclear factor kappa B kinase subunit epsilon)
- EHD1 (EH domain containing 1)
- PLIN2 (perilipin 2)
- TTC39D (tetratricopeptide repeat domain 39D)
- SREBF2 (sterol regulatory element binding transcription factor 2)
- SCARB1 (scavenger receptor class B member 1)
- APOB (apolipoprotein B)
- C3 (complement C3)
- ZC3H12A (zinc finger CCCH-type containing 12A)
- TTC39B (tetratricopeptide repeat domain 39B)
- PLIN5 (perilipin 5)

Identifier: GO:0010883
Parent terms: is a regulation of cellular process
Regulates: regulates lipid storage
Child terms with annotated genes: positive regulation of lipid storage (9); regulation of cholesterol storage (7); negative regulation of lipid storage (3); regulation of triglyceride storage (2)
